Organism: Homo sapiens
Source: Enrichr library Azimuth 2023
Set type: marker genes of a cell type
Resource: https://azimuth.hubmapconsortium.org/

Genes (9):
ARID5A, CD200, EMP1, ESAM, ITPRIP, LPAR6, RGCC, SOCS3, SOX17

Gene set: Lung v1-L2-Bronchial Vessel 2
